Organism: Rattus norvegicus
Source: Gene Ontology annotations
Aspect: molecular function
Evidence codes: IBA biological aspect of ancestor; IDA direct assay; IEA electronic annotation; ISO sequence orthology; ISS sequence or structural similarity

Genes annotated directly (4):
- Prps1 (phosphoribosyl pyrophosphate synthetase 1): enables, IDA PMID:1651917; IDA PMID:2546925; IDA PMID:9348095; IDA PMID:9748490; 4 more
- Prps1l1 (phosphoribosyl pyrophosphate synthetase 1-like 1): enables, IEA; IBA
- Prps1l3 (phosphoribosyl pyrophosphate synthetase 1-like 3): enables, IEA; IBA
- Prps2 (phosphoribosyl pyrophosphate synthetase 2): enables, IDA PMID:1651917; IDA PMID:2546925; IDA PMID:9348095; IDA PMID:9748490; 4 more

GO term: ribose phosphate diphosphokinase activity
Catalysis of the reaction: D-ribose 5-phosphate + ATP = 5-phospho-alpha-D-ribose 1-diphosphate + AMP + 2 H+.
Identifier: GO:0004749
Synonyms: ribose-phosphate pyrophosphokinase activity
Parent terms: is a diphosphotransferase activity
